immunodeficiency 71
Xenopus laevis, Alliance of Genome Resources disease annotations

A combined immunodeficiency characterized by thrombocytopenia, impaired neutrophil and T-cell chemotaxis, impaired T-cell activation, and onset in infancy or early childhood of recurrent infections and inflammatory features that has material basis in homozygous or compound heterozygous mutation in the ARPC1B gene on chromosome 7q22.1.

Identifier: DOID:0112004
Synonyms: ARPC1B-RELATED CONDITION; IMD71; immunodeficiency-71 with inflammatory disease and congenital thrombocytopenia; platelet abnormalities with eosinophilia and immune-mediated inflammatory disease; PLTEID
Parent terms: is a autosomal recessive disease; is a combined immunodeficiency; is a blood platelet disease; is a Eosinophilia; is a Inflammation
Evidence codes: IEA electronic annotation

Associated genes (2):
- arpc1b.L (actin related protein 2/3 complex subunit 1B L homeolog): implicated via orthology, IEA based on ARPC1B (Hsa)
- arpc1b.S (actin related protein 2/3 complex subunit 1B S homeolog): implicated via orthology, IEA based on ARPC1B (Hsa)
